Transcription factor: SP8 (Sp8 transcription factor)
Species: Homo sapiens
Database: ChEA3 tissue library, endocrine glands
Content: genes co-expressed with the factor in samples of this tissue

Co-expressed genes (300):
CTC-344H19.6, UGT1A12P, RP11-556G22.1, TMEM132D, UGT1A11P, RP11-550A9.1, RP11-395M19.1, RP11-313M3.1, FBN1, CHRNA9, CNMD, RP11-448K10.1, ENPP7P10, ARFGEF3, FNDC1, RP11-118B18.3, DLX5, RP11-550I24.3, ENPP7P12, ZNF727, CENPUP2, OTULINL, RP11-477L16.2, CC2D2B, DNM1P47,
FRMPD2, HLA-DPB2, RBP2, NIPA2P2, FRMPD2B, CDCA4P1, MPZ, STAB2, ABCA9, ANKRD20A4P, ELN, RP11-293A21.2, MRPS35P3, CTD-2007H13.1, ANKRD30BL, COL6A3, COL3A1, RP13-395E19.4, TRIM6-TRIM34, KLF17P1, MARK3P1, PCK1, AKR1C6P, RHOT1P1, USP17L4,
ACSL1, CUL1P1, RLIMP2, MED28P3, C1GALT1P1, SLC2A3P2, RIMBP3, AC013264.1, DENND4C, ZNF792, NAGS, ZNF772, SVEP1, RP11-602M11.4, PZP, CTD-2165H16.3, ZNF736, ADH1C, NRSN1, ACER2, MAP2K6, CLEC4G, NFIB, IGSF10, RPS27P16,
HYDIN2, PLXNA4, FBLN2, RP11-550A18.1, MPO, RP11-18M17.1, LRRC18, CTXN3, LRRC37A4P, TAF1, ERVV-1, AL365273.1, RP11-376N17.4, PLIN1, KDM4C, ZNF354B, ENPP7P8, HCG4P5, CTD-2542C24.14, SNX18P3, KRT17P8, COL4A1, RP5-1092L12.2, RP11-399K21.5, BTG1P1,
H4C6, GAS1, RP11-6J24.3, RP1-3E10.2, ADAMTS17, PLIN4, ZNF676, YES1P1, UCP1, U51561.1, AC073850.6, PCDHGB3, RBM12B, RP11-317B17.4, AC026348.1, MPDZ, HERC1, NDUFA3P2, AC003989.3, OR52B6, COL17A1, ABCA6, NRXN1, KRTAP5-11, AC005086.3,
SH3TC1, VWF, PTPRS, GLRX5, PPEF2, CEP128, DRP2, RP11-2A1.1, DDX10P1, COL14A1, NMNAT1P1, RP3-453I5.2, DEFA1B, RP11-556I14.3, TULP3P1, RP11-15J10.9, FABP4, B4GALNT2, EDDM3CP, FOCAD, PCDHA8, ERVW-1, NAV1, RP11-73E6.2, AC109631.1,
CYTIP, CEP192, RP11-162G10.1, SCARA5, SNX18P2, PELI2, MAGI3, AC011816.1, LIMD1, OR10AD1, RP11-757O6.6, YEATS2, MTR, MYCBP2, ANKRD36, DCT, MEOX2, RP11-174F8.1, ABCA10, DMXL2, GASK1A, NCOR1, SASH1, HRNR, FGL2,
ANKRD36C, OTUD4P1, LRP1, DEFA1, CTD-2553L13.7, F8, NECAP1P2, PBOV1, RPL32P1, PPP1R8P1, HMCN2, INSYN2B, ZNF831, RP11-822E23.6, CAPS2, SH3YL1, EIF4B, ULK4, SNRPGP18, LRIG3, PHB1P2, HERC2, RP11-350D17.3, RP3-384D21.2, MDN1,
GXYLT2, ABCC9, PIKFYVE, CTD-2566J3.2, RP11-17E4.1, HYDIN, BIRC6, AR, NDUFB4P6, AC004069.1, CD163L1, DEFB108B, RP5-1147A1.1, POU3F3, YTHDF1P1, ADGRD1, TNRC6B, GGNBP1, ANK2, AKR1E2, CD93, COL1A2, ANKRD20A19P, RP13-726E6.2, RP11-231C14.6,
HK2, METTL21AP1, MED13L, DDHD1, IFITM5, NOTCH1, CILP, ITSN2, ENTPD1, KIF27, CTB-78O21.1, CR1, MPEG1, MTURN, VPS13C, PRDX2P3, RP11-454L9.2, ADGB, NTRK3, PIWIL1, EIF4E2P1, RIC1, SLC10A6, ZNF106, THADA,
CCDC148, KAT6B, CTD-2275D10.2, LAMA2, ENPP7P6, RPL23AP50, APOL4, RP5-1041C10.3, FGF10, TIGD1, CNTNAP3P2, YLPM1, WDFY4, RP11-346C16.2, GRK3, ANKRD6, CIDEA, DPYSL2, AC104058.1, RELN, MEGF6, NBPF12, ANKRD36B, SNX18P1Y, DCHS1,
MKRN5P, TNXB, EIF2AK3, OR1F12P, ZNF471, BPTF, N4BP2, CTB-164L20.1, OR2B8, RP11-147L13.7, RP4-725G10.4, RPSAP32, DOCK1, RP11-476C8.2, KIAA0825, TRMT44, OXNAD1, OR7E47P, UBE2CP1, BOC, MYH11, HNRNPA1P76, RP5-981L23.2, OBSCN, RP4-620E11.4
